Organism: Homo sapiens
Source: miEAA, miRPathDB GO Biological process mature

microRNAs (7):
hsa-miR-155-5p hsa-miR-205-5p hsa-miR-125b-1-3p hsa-miR-33b-5p hsa-miR-33a-5p hsa-miR-494-3p hsa-miR-29b-3p

microRNA set: response to activity
